Organism: Homo sapiens
Source: Harmonizome dataset NURSA Protein Complexes
Set type: protein complex
Association: protein-protein complex associations by identification of protein in complex recovered using IP-MS
Measurement: protein complex by immuno-precipitation followed by mass spectrometry

Genes (236):
ABRAXAS2, ACAP2, ACTB, ACTC1, ACTG1, AKAP8L, ANLN, ANXA2, API5, ARFGAP2, ARHGEF12, ARID1A, ARID2, BABAM1, BAIAP2L1, BRCC3, C19orf44, CAND1, CCNB1, CCT2, CCT3, CCT4, CCT5, CCT7, CCT8,
CHTF18, CNOT1, CNOT11, CNOT9, COPA, CSE1L, DBT, DCD, DCTN2, DCTN3, DDB1, DDIT4, DDX17, DDX19A, DDX39A, DDX3X, DDX3Y, DDX46, DDX5, DHX15, DIAPH3, DLAT, DLD, DLST, DMAP1,
DNM1L, DNM2, DSP, DYNC2H1, EEF1A1, EEF1A2, EEF1G, EEF2, EFTUD2, EIF2AK2, EIF4A3, ELAVL1, EPPK1, ETS2, FUBP1, GAPDH, GATAD2A, GATAD2B, GPI, GTF2I, H1-1, H1-3, HCFC1, HDAC1, HDAC2,
HIVEP1, HLTF, HNRNPF, HNRNPH2, HNRNPK, HNRNPLL, HNRNPM, HNRNPU, HSP90AA1, HSP90AB1, HSPA1B, HSPA1L, HSPA2, HSPA5, HSPA6, HSPA8, HSPB1, HSPD1, HUWE1, IQGAP1, KHDRBS1, KHSRP, KIF14, KIF20A, KIF23,
KIF2C, KIF4A, KIF9, KIFC1, KPNA1, KPNA2, KPNB1, LAS1L, LDHA, LMNA, LRRC40, LRRIQ1, MAD1L1, MAGED2, MATR3, MED17, MRE11, MSH2, MSH6, MTA2, MYBBP1A, MYO3B, NACC1, NASP, NCAPG,
NDRG1, NEB, NELFB, NFATC2IP, NONO, NPM1, NUDC, NUMA1, NUP107, NUP93, OGDH, PARP1, PCBP1, PCBP2, PCMTD1, PDHX, PDS5A, PFKL, PFKP, PHGDH, PIAS2, PICALM, PKM, PKP3, PLEC,
POLDIP3, POLR1B, POLR1E, PPP1R10, PPP5C, PTBP1, PTBP2, PTEN, PUF60, RACGAP1, RAD50, RANGAP1, RARS1, RAVER1, RBBP5, RBBP7, RBM25, RFC2, RFC3, RFC4, RFX5, RIF1, RPRD2, RPS27A, RRM2,
RRN3, RUVBL1, RUVBL2, RXRB, SART1, SEPTIN6, SEPTIN7, SEPTIN9, SFPQ, SMARCA4, SMARCA5, SMARCB1, SMARCC2, SMARCD1, SMARCD2, SMARCD3, SMARCE1, SMC3, SNRNP200, SP1, SRRM2, STAT5B, TARDBP, TBL1XR1, TCOF1,
TENT2, TNPO1, TOP2A, TP53BP1, TRIM21, TRIM25, TRIM28, TRIP13, TRMT2B, TTF2, TTK, TUBA1B, TUBA1C, TUBA3E, TUBA4A, TUBB, TUBB2A, TUBB3, TUBB4B, TUBB6, TUBB7P, UBA5, UBA52, UBAP2L, WAPL,
WIZ, WRNIP1, XRCC5, XRCC6, YWHAE, YWHAG, YWHAQ, ZBTB21, ZC3HC1, ZNF213, ZNF24

Gene set: BL3936 (PPP5C)
